# slow axonal transport (GO:1990832)

Organism: Rattus norvegicus
Source: miEAA, GO Annotations indirect mature

microRNAs (1):
- rno-miR-17-5p
